# aortic disease

Organism: Homo sapiens
Source: DISEASES (Jensen lab), knowledge channel; confidence from 1 to 5

An artery disease that is characterized by degeneration of the cells composing the aortic wall.

Genes annotated directly (2):
- ELN (elastin): confidence 5, MedlinePlus
- MFGE8 (milk fat globule EGF and factor V/VIII domain containing): confidence 4, AmyCo

Genes annotated directly: confidence 5, MedlinePlus | confidence 4, UniProtKB-KW (8):
- ACTA2 (actin alpha 2, smooth muscle)
- FBN1 (fibrillin 1)
- MYH11 (myosin heavy chain 11)
- MYLK (myosin light chain kinase)
- PRKG1 (protein kinase cGMP-dependent 1)
- SMAD3 (SMAD family member 3)
- TGFBR1 (transforming growth factor beta receptor 1)
- TGFBR2 (transforming growth factor beta receptor 2)

Genes annotated directly: confidence 4, UniProtKB-KW (8):
BGN, COL3A1, FOXE3, IPO8, LOX, MFAP5, TGFB2, THSD4

Further genes annotated to more specific terms (48):
- ABHD11 (abhydrolase domain containing 11)
- ACAD9 (acyl-CoA dehydrogenase family member 9)
- ACTC1 (actin alpha cardiac muscle 1)
- ACTN2 (actinin alpha 2)
- BAZ1B (bromodomain adjacent to zinc finger domain 1B)
- BCL7B (BAF chromatin remodeling complex subunit BCL7B)
- BUD23 (BUD23 rRNA methyltransferase and ribosome maturation factor)
- CALR3 (calreticulin 3)
- CLDN3 (claudin 3)
- CLDN4 (claudin 4)
- CLIP2 (CAP-Gly domain containing linker protein 2)
- CSRP3 (cysteine and glycine rich protein 3)
- DNAJC30 (DnaJ heat shock protein family (Hsp40) member C30)
- EIF4H (eukaryotic translation initiation factor 4H)
- FKBP6 (FKBP prolyl isomerase family member 6 (inactive))
- FZD9 (frizzled class receptor 9)
- GTF2I (general transcription factor IIi)
- GTF2IRD1 (GTF2I repeat domain containing 1)
- GTF2IRD2 (GTF2I repeat domain containing 2)
- hsa-miR-590-5p
- JPH2 (junctophilin 2)
- LAT2 (linker for activation of T cells family member 2)
- LIMK1 (LIM domain kinase 1)
- METTL27 (methyltransferase like 27)
- MLXIPL (MLX interacting protein like)
- MYBPC3 (myosin binding protein C3)
- MYH7 (myosin heavy chain 7)
- MYL2 (myosin light chain 2)
- MYL3 (myosin light chain 3)
- MYOZ2 (myozenin 2)
- NCF1 (neutrophil cytosolic factor 1)
- NEXN (nexilin F-actin binding protein)
- NSUN5 (NOP2/Sun RNA methyltransferase 5)
- PLN (phospholamban)
- PRKAG2 (protein kinase AMP-activated non-catalytic subunit gamma 2)
- RFC2 (replication factor C subunit 2)
- STX1A (syntaxin 1A)
- TBL2 (transducin beta like 2)
- TCAP (titin-cap)
- TGFB3 (transforming growth factor beta 3)
- TMEM270 (transmembrane protein 270)
- TNNI3 (troponin I3, cardiac type)
- TNNT2 (troponin T2, cardiac type)
- TPM1 (tropomyosin 1)
- TRIM50 (tripartite motif containing 50)
- TTN (titin)
- VCL (vinculin)
- VPS37D (VPS37D subunit of ESCRT-I)

Identifier: DOID:520
Synonyms: aortic diseases; aortic disorder; Aortopathy; disorder of the aorta; Familial Aortopathy
Parent terms: is a artery disease
Child terms with annotated genes: Marfan syndrome (6); aortic aneurysm (17); aortic valve disease (48)
